GO term: regulation of timing of anagen
Species: Homo sapiens
Database: Gene Ontology annotations
Description: Any process that modulates the frequency, rate or extent of timing of anagen, the growth phase of the hair cycle.
Identifier: GO:0051884
Parent terms: is a regulation of hair follicle maturation
Regulates: regulates anagen
Child terms with annotated genes: positive regulation of timing of anagen (1); negative regulation of timing of anagen (1)
Aspect: biological process
Evidence codes: IEA electronic annotation; TAS traceable author statement

Genes annotated directly (2):
- CTNNB1 (catenin beta 1): involved in, IEA
- SPINK5 (serine peptidase inhibitor Kazal type 5): involved in, TAS PMID:12915442

Further genes annotated to more specific terms (2):
WNT5A, FERMT1
